Curated Gene Ontology annotations of one organism
Evidence codes: ISS sequence or structural similarity

glycerol kinase activity (molecular function, GO:0004370)
- glpK (Glycerol kinase): enables, ISS

magnesium ion binding (molecular function, GO:0000287)
- cof (HMP-PP phosphatase): enables, ISS

phosphatase activity (molecular function, GO:0016791)
- cof: enables, ISS

protein homodimerization activity (molecular function, GO:0042803)
- hemF (Oxygen-dependent coproporphyrinogen-III oxidase): enables, ISS

ribonucleoside triphosphate phosphatase activity (molecular function, GO:0017111)
- yjjX (Inosine/xanthosine triphosphatase): enables, ISS

glycerol metabolic process (biological process, GO:0006071)
- glpK: involved in, ISS

Organism: Escherichia coli 55989
